# GO0031702 type 1 angiotensin receptor binding

Organism: Mus musculus
Source: miEAA, miRWalk GO mature

microRNAs (7):
- mmu-miR-15a-5p
- mmu-miR-7b-5p
- mmu-miR-181a-5p
- mmu-miR-362-5p
- mmu-miR-324-3p
- mmu-miR-301b-3p
- mmu-miR-375-3p
